Curated gene-disease associations, Comparative Toxicogenomics Database
Organism: Homo sapiens

Charcot-Marie-Tooth Disease, Dominant Intermediate B: DNM2 (OMIM 606482)
Charcot-Marie-Tooth Disease, Dominant Intermediate C: YARS1 (OMIM 608323)
Charcot-Marie-Tooth Disease, Dominant Intermediate D: MPZ (OMIM 607791)
Charcot-Marie-Tooth Disease, Recessive Intermediate A: GDAP1 (OMIM 608340)
Charcot-Marie-Tooth Disease, Type 4H: FGD4 (OMIM 609311)
Charcot-Marie-Tooth Disease, Type 4j: FIG4 (OMIM 611228)
Charcot-Marie-Tooth disease, Type 1C: LITAF (OMIM 601098)
Charcot-Marie-Tooth disease, Type 1D: EGR2 (OMIM 607678)
Charcot-Marie-Tooth disease, Type 1F: NEFL (OMIM 607734)
Charcot-Marie-Tooth disease, Type 2B: RAB7A (OMIM 600882)
Charcot-Marie-Tooth disease, Type 2B1: LMNA (OMIM 605588)
Charcot-Marie-Tooth disease, Type 2B2: MED25 (OMIM 605589); PNKP (OMIM 605589)
Charcot-Marie-Tooth disease, Type 2D: GARS1 (OMIM 601472)
Charcot-Marie-Tooth disease, Type 2E: NEFL (OMIM 607684)
Charcot-Marie-Tooth disease, Type 2F: HSPB1 (OMIM 606595)
Charcot-Marie-Tooth disease, Type 2I: MPZ (OMIM 607677)
Charcot-Marie-Tooth disease, Type 2J: MPZ (OMIM 607736)
Charcot-Marie-Tooth disease, Type 2K: GDAP1 (OMIM 607831); JPH1 (OMIM 607831)
Charcot-Marie-Tooth disease, Type 4A: GDAP1 (OMIM 214400)
Charcot-Marie-Tooth disease, Type 4A, axonal form: LRSAM1 (PMID 22781092, 27686364)
Charcot-Marie-Tooth disease, Type 4B1: MTMR2 (OMIM 601382)
Charcot-Marie-Tooth disease, Type 4B2: SBF2 (OMIM 604563)
Charcot-Marie-Tooth disease, Type 4C: SH3TC2 (OMIM 601596)
Charcot-Marie-Tooth disease, Type 4E: EGR2 (OMIM 605253)
Charcot-Marie-Tooth disease, X-linked, 1: GJB1 (OMIM 302800)
Chediak-Higashi Syndrome: LYST (OMIM 214500)
Cherubism: SH3BP2 (OMIM 118400)
Chest Pain: CRH (PMID 2563132)
Chilblain lupus 1: SAMHD1 (PMID 27566796); STING1 (PMID 27566796); TREX1 (PMID 27566796)
Child Development Disorders, Pervasive: DRD4 (PMID 20731709); MECP2 (PMID 22231481); MRTFB (PMID 20442744)
Chills: IFNA2 (PMID 8759893); IFNG (PMID 3091246)
Chlamydia Infections: IFNG (PMID 19203382); TNF (PMID 19203382)
Choledocholithiasis: ASPG (PMID 12902918)
Cholelithiasis: ASPG (PMID 12902918)
Cholestasis, progressive familial intrahepatic 1: ABCB11 (PMID 21056966); ABCB4 (PMID 21056966); ATP8B1 (OMIM 211600, 243300)
Cholestasis, progressive familial intrahepatic 2: ABCB11 (PMID 36142670)
Cholestasis, progressive familial intrahepatic 3: ABCB11 (OMIM 602347); ABCB4 (PMID 22184139, 28552422); ATP8B1 (OMIM 602347)
Cholesterol Ester Storage Disease: LIPA (PMID 24295952)
Chondroblastoma: H3-3B (PMID 24162739)
Chondrocalcinosis: POMC (PMID 8035395)
